Hnf1b (HNF1 homeobox B)
Mus musculus, TransmiR v3, literature

Activated microRNAs (3):
- mmu-mir-200a: PMID 26292219
- mmu-mir-200b: PMID 26292219
- mmu-mir-429: PMID 26292219

Regulated microRNAs, direction not stated (4):
- mmu-mir-223: PMID 27059371
- mmu-mir-27b: PMID 27059371
- mmu-mir-24: PMID 27059371
- mmu-mir-199a: PMID 27059371
